microRNA set: 19854858
Species: Arabidopsis thaliana
Database: miEAA, miRBase Pubmed precursor

microRNAs (2):
ath-MIR2111a, ath-MIR2111b
